microRNA set: positive regulation of Notch signaling pathway (GO:0045747)
Species: Rattus norvegicus
Database: miEAA, GO Annotations indirect mature

microRNAs (9):
- rno-miR-17-5p
- rno-miR-34a-5p
- rno-miR-193b-3p
- rno-miR-652-3p
- rno-miR-98-5p
- rno-miR-34a-3p
- rno-miR-200a-3p
- rno-miR-124-3p
- rno-miR-107-3p
